# negative regulation of nucleotide metabolic process

Organism: Caenorhabditis elegans
Source: Gene Ontology annotations
Aspect: biological process
Evidence codes: IC inferred by curator

Any process that stops, prevents, or reduces the frequency, rate or extent of the chemical reactions and pathways involving nucleotides.

Genes annotated directly (1):
- mai-2 (ATPase inhibitor mai-2, mitochondrial): involved in, IC PMID:16897438

Identifier: GO:0045980
Synonyms: down regulation of nucleotide metabolic process; down-regulation of nucleotide metabolic process; downregulation of nucleotide metabolic process; negative regulation of nucleotide metabolism
Parent terms: is a regulation of nucleotide metabolic process; is a negative regulation of phosphorus metabolic process; is a negative regulation of nucleobase-containing compound metabolic process; is a negative regulation of small molecule metabolic process
Regulates: negatively regulates nucleotide metabolic process
